Organism: Rattus norvegicus
Source: Rat Genome Database, Mammalian Phenotype annotations

Genes whose perturbation gives this phenotype (1):
- Dmd (dystrophin): PMID:25005781

Phenotype: centrally nucleated skeletal muscle fibers
cell nuclei are located at a position in the center of the skeletal myofiber, instead of their normal location at the periphery of the fiber; may be indicative of centronuclear myopathy
Identifier: MP:0009404
Synonyms: centrally localized nuclei in skeletal muscle fibers; centrally localized nuclei in skeletal muscle fibres; centrally nucleated skeletal muscle fibres; nuclear rowing in muscle
Parent terms: is a abnormal skeletal muscle fiber morphology
